Organism: Homo sapiens
Source: ChEA3 tissue library, prostate
Content: genes co-expressed with the factor in samples of this tissue

Co-expressed genes (299):
HMGB3P22, HESX1, TTC23L, NME5, TIGD6, ZBED8, RP11-281O15.7, KRT8P12, TIGD2, ZKSCAN4, RP11-163O19.8, ATPSCKMT, TOB2P1, TRMT10A, ZSCAN16, GDF9, C5orf15, SLC34A1, RPLP1P6, RP11-395C3.1, LYPD8, FAM114A2, PCYOX1L, PLAC8L1, CFAP184,
HPF1, SLC4A9, CTD-2015H6.2, TBCA, CTD-2195M15.1, IFT70A, ZNF602P, RP1-130G2.1, IL38, PRMT9, CTC-428G20.1, RPL7P18, SERF1B, ACTG1P1, SEPHS2P1, RP11-72M10.4, RP11-798K23.5, DDTP1, LARP1P1, PRAMEF12, SMN2, HARS2, CSPG5, TEX44, RHOQP1,
RP11-669B18.1, MTCO3P9, NKX3-2, AC009237.11, MRFAP1L1, ZNF454, MBLAC2, HMGB3P3, RP11-466G12.2, HEXB, GAPDHP71, NUDT12, TRIM61, RP11-15B17.2, AC132008.1, MGST2, MAGEF1, TIFAB, BBS7, ZNF732, CTB-2L9.1, ZNF354C, PARL, REEP5, SLC6A7,
AC007679.4, EIF4EBP3, DCTN4, RPSAP9, LTC4S, LYPLAL1, FAM53A, NUDT16L2P, TRIM23, GFM2, CDHR2, ENOPH1, MRFAP1, ZNF300, PCCB, TIMD4, AGGF1, TXNRD3, GRSF1, RP11-390G14.1, BTF3, MIER3, ROPN1, ZNF300P1, TMED10P2,
GUSBP6, OCIAD1, TIGD4, GNL3LP1, BTN1A1, CCDC121, AC010468.1, IL17B, ZNF391, LDAH, AGA, C3orf22, RAD17, OXSM, GTF2H2C, CCDC110, MACIR, AC009237.2, PTCD2, CAAP1, TRIML1, RXFP3, AC010900.2, C8orf48, TRUB1,
C6orf52, DUX4L9, RP11-530A18.1, KRTCAP3, TEKT4, SHLD3, RP11-529F4.1, GTF2H2B, ALG1L6P, ALMS1P1, CFAP100, RP11-435F17.3, FAM174A, RARS1, MRPS9, BNIP1, RP11-651P23.2, HSF2, C9orf43, COX17, RP11-478C6.6, RP11-708J19.3, ARV1, TRMT1L, LTAP1,
RPS3AP25, DAP3P2, OR7E122P, ANAPC13, RABL3, RAB5CP2, ZFP2, RP11-373N24.2, RPL21P42, CTXN3, RP11-731C17.1, LTO1P1, WDR53, RPL6P9, HELT, ZMAT2, CCDC126, RP11-480D4.4, RP11-123J14.4, MRPS27, FAM170A, AC083899.3, TAF7, RASL11B, C1orf53,
ZNF474, RP11-478C6.1, RPS20P4, RP11-723O4.3, RPSAP39, FOXD4L1, FBXO28, RP5-966M1.5, SEPHS1P6, RP11-447L10.1, AL121657.4, TRMT10C, GMPSP1, ZSCAN12, SETP17, ABCA11P, UMPS, CCDC87, RPL29P11, ZNF354A, UQCC5, BRD9P2, CTD-2301A4.1, FOSL1P1, HTR2C,
RP3-336K20__B.2, TIMMDC1, RP11-440D17.5, RP11-175P19.2, AQP12B, RP5-966M1.7, PEX12, RP11-546B8.3, RPL7P17, RP11-648M2.1, RP11-83A24.1, AC007969.4, RP11-65E22.2, ZNF184, RP11-57B24.1, RNF14, RP11-332L8.1, RP5-837O21.2, SPZ1, AQP12A, RP11-122G18.9, SHISAL2B, SCOC, SHOX2, RPS17P1,
RP11-501M7.1, DPPA2P3, FAM86JP, PABPC1P7, AC096649.1, RP4-771M4.2, CTC-447K7.1, RP4-801G22.3, RP11-690C23.3, NCAM2, AC092578.1, MTND4LP17, FBXL17, HNRNPA1P61, RP4-633H17.2, MTND3P16, AC016561.1, CYCSP12, C2orf76, DDO, NEU4, TCAIM, RP11-136I13.1, FRG1BP, Z95704.3,
MSGN1, KLHL12, RP11-756P10.1, CTD-2235C13.1, RP11-201K10.3, MCFD2P1, IFT70B, RP11-270B14.1, COMMD10, ZBTB6, KRT18P63, TULP1, RP11-432B6.1, XTBD1, NCBP2AS2, BCL2L12P1, BROX, RP4-682E18.1, CTD-2593A12.3, LIN28AP1, RPL17P17, SNAI1P1, MTCO2P21, MTRES1, AC092159.1,
THUMPD3, GTF2H2, AC005041.11, DDX11L10, NPY5R, PGM2, TAPT1, DBI, ELMOD2, CCDC51, ACOT12, POU4F3, RP11-98D18.7, ZNF287, AC092933.3, SRPRB, ARL6IP5, H4C9, RP11-723O4.6, AC092651.1, GUSBP9, TDRKH, THNSL1, RCHY1

Transcription factor: ZNF879 (zinc finger protein 879)
